GOBP_ADRENERGIC_RECEPTOR_SIGNALING_PATHWAY
Mus musculus, MSigDB 2026.2.Mm, GO biological process

adrenergic receptor signaling pathway

Exact source: GO:0071875

Members (31):
- Lmbrd2 (LMBR1 domain containing 2)
- Adra2a (adrenergic receptor, alpha 2a)
- Pde4b (phosphodiesterase 4B, cAMP specific)
- Pln (phospholamban)
- Gpr101 (G protein-coupled receptor 101)
- Adra2c (adrenergic receptor, alpha 2c)
- Nos1 (nitric oxide synthase 1, neuronal)
- Crtc3 (CREB regulated transcription coactivator 3)
- Pde4d (phosphodiesterase 4D, cAMP specific)
- Kcnq1 (potassium voltage-gated channel, subfamily Q, member 1)
- Gnas (GNAS complex locus)
- Adra2b (adrenergic receptor, alpha 2b)
- Zdhhc21 (zinc finger, DHHC domain containing 21)
- Adrb2 (adrenergic receptor, beta 2)
- Arrdc3 (arrestin domain containing 3)
- Adrb1 (adrenergic receptor, beta 1)
- Rapgef2 (Rap guanine nucleotide exchange factor (GEF) 2)
- Adra1d (adrenergic receptor, alpha 1d)
- Drd4 (dopamine receptor D4)
- Gnai2 (G protein subunit alpha i2)
- Adcy9 (adenylate cyclase 9)
- Akap13 (A kinase anchor protein 13)
- Rgs2 (regulator of G-protein signaling 2)
- Drd5 (dopamine receptor D5)
- Adra1a (adrenergic receptor, alpha 1a)
- Gpr88 (G-protein coupled receptor 88)
- Adra1b (adrenergic receptor, alpha 1b)
- Gsk3a (glycogen synthase kinase 3 alpha)
- Plcb1 (phospholipase C, beta 1)
- Atp2b4 (ATPase, Ca++ transporting, plasma membrane 4)
- Adrb3 (adrenergic receptor, beta 3)
